Organism: Caenorhabditis elegans
Source: Alliance of Genome Resources curated wild-type expression

Genes expressed here (1):
- ztf-6 (Zinc finger protein ztf-6): (L1 larva Ce, in situ reporter) PMID:29301976; (L2 larva Ce, in situ reporter) PMID:29301976

Structure: V5L.paap
post-embryonic cell of pedigree V5L.paap
Identifier: WBbt:0007449
Parent terms: is a post-embryonic cell
